Organism: Homo sapiens
Source: ChEA3 tissue library, urinary
Content: genes co-expressed with the factor in samples of this tissue

Co-expressed genes (300):
ZNF649, ZIK1, CTPS2, MBTD1, ZNF551, INPP5F, LRRN1, KDM5B, ZBTB39, KLHL7, AQR, SINHCAF, FBXO30, ZNF180, CCNJ, NLGN4X, TRIM24, MLLT10, AASS, ZNF616, ZNF260, ANOS1, JMJD1C, PLEKHA8, NKAIN1,
MSANTD3-TMEFF1, RBM12, KDM6A, TERF1, E2F5, ZNF195, ZMYM2, ARID2, N4BP2, GPM6B, ZNF776, LIN28A, CNMD, SEMA6A, RFX7, TUNAR, JARID2, IGSF1, TRIM71, CTDSPL2, SALL2, ZFP42, DPPA4, RP11-640N20.6, CENPVL1,
RP11-141O19.1, L1TD1, RP11-478C6.5, C19orf84, SOX2, USP44, AP1S2, RNMT, ZNF304, SIRT1, SMAD4, GABRA5, ATF7IP, ZBTB34, VASH2, RIT2, NLN, SUPT20H, MEX3C, UNC5D, HES3, SLC39A10, FAM169A, C1orf94, HNRNPA1,
BRWD3, BNIP3P9, PHC1, BTBD3, FAM117B, VRTN, ZNF211, RP11-350D17.3, NR6A1, TNKS2, WRN, GET1P1, ZNF253, NAP1L3, DNMT3B, ZNF254, FGFBP3, ZNF12, PWWP2A, RP11-486M3.3, MTMR7, ZNF614, OTX2, GRID2, CRIPTO,
ZFP62, SLC7A3, EIF2AK4, GABRB3, ETV1, CYP2A13, ZNF398, TRMT5, ZNF627, C13orf42, CCNT2, ZNF738, TNKS, CTD-2561J22.3, LHFPL1, ADNP, PRDM14, LATS1, EML4, FEZF1, PMEL, ZNF525, GUCA1A, KIF5C, ZNF418,
ZNF507, ZNF93, RP5-1155K23.4, RP11-382A20.3, NFYA, DAZL, POLR3G, PIAS1, RBPJ, MTA3, PTPRZ1, MIS18BP1, CUZD1, ZSCAN10, IDO1, POU5F1, NANOGP8, ZNF286A, RP11-359E7.3, ARPP19, ALG13, FBXO38, DIAPH2, DPPA5, TMEM132B,
LIG3, ZNF202, UCMA, DHX15, BPTF, ZNF256, STK26, NDUFAF7, ATMIN, CFAP95, CACNG7, SETD5, GARIN1B, NELL2, RBM27, ZSCAN29, ZNF558, OPTC, GRK3, PSIP1, SCAF8, PELI1, HLA-DPA3, ZNF334, HSP90AB1,
DICER1, TMEM151B, ASF1A, ZFP28, MLH3, RP11-277E18.2, LRAT, CECR2, ZNF518B, ZNF732, CBLL1, EEIG2, ARL5B, PPP4R2, OR52A1, PDYN, CDX4, ICE2, FAM131B, BLOC1S5-TXNDC5, ZBTB14, GYG2, QSER1, KPNA4, RPL39L,
C9orf72, CNTNAP2, ZNF92, ZNF606, ZNF708, SELENOV, ABI2, KLHL23, PAPOLA, CHRNA9, CRABP1, SYT2, APELA, ZNF770, SF3B1, MARCHF7, GLT1D1, FXR1, KRTAP13-4, CSNK2A2, LRRK1, LHFPL2, SMARCAD1, GPBP1, RAB3C,
ZNF43, SPAST, UGP2, BCAT1, ZNF561, ECEL1P2, SP4, NFXL1, MTF2, SLC2A3, PLP1, MAP4K5, ZNF644, SEPHS1, ZNF721, STRBP, PABPC1L2B, MSH2, DPY19L3, DUSP16, ZNF813, JPH4, GRPR, BRAP, TCF12,
ZNF613, PCM1, GPR176, MIER3, HAPLN4, ZNF532, SMARCA1, ZMYM4, SRSF3, ZNF510, GSPT2, CTD-2561J22.2, ZNF84, MOB4, RP11-547M24.1, RNF111, TJP1, SIN3A, PANK3, PRKD3, MIOS, FZD3, DMTF1, TPP2, TEX13B,
PAK1, CNOT8, PHF3, ZNF146, CCNT1, KDM3B, TMEM167A, SEC24B, MSH6, MARK3, DHX36, XRN2, KMT2E, TDP1, KIF2A, ZBTB26, ZNF607, RARS2, KIAA1143, PSPC1, VEZF1, RP11-320A16.1, HELZ, NUFIP2, ZNF197

Transcription factor: ZNF134 (zinc finger protein 134)
